Gene set: MP:0001696 failure to gastrulate
Species: Mus musculus
Database: Enrichr library MGI Mammalian Phenotype 2017
Set type: genes associated with a phenotype

Genes (45):
Atad3a Myh9 Hnf1b Serpinb5 Smad4 Hira Rab7 Xrcc1 Foxd3 Cops5 Hnrnpc Ext1 Rnf2 Bmpr2 Cops3 Txnrd1 Pax3 Sbds Syf2 Alg13 Ctnnb1 Gata4 Arid1a Ndufa13 Setd1a
Eif4g2 Cxxc1 Chd1 Nf2 Ext2 Pnn Kdm1a Tfap2c Metap2 Tjp2 Lamb1 Ezh2 Gclc Smad2 Gpx4 Arc Mesd Zbtb17 Pik3c3 Wnt3
